Organism: Homo sapiens
Source: ScType database
Tissue: Eye

Expressed markers (24):
- GNAS (GNAS complex locus)
- KCNMA1 (potassium calcium-activated channel subfamily M alpha 1)
- VIP (vasoactive intestinal peptide)
- TFAP2A (transcription factor AP-2 alpha)
- ZEB2 (zinc finger E-box binding homeobox 2)
- MIP (major intrinsic protein of lens fiber)
- FRMPD2 (FERM and PDZ domain containing 2)
- CALB2 (calbindin 2)
- CHAT (choline O-acetyltransferase)
- FUT4 (fucosyltransferase 4)
- KCNA4 (potassium voltage-gated channel subfamily A member 4)
- PAX6 (paired box 6)
- TJP2 (tight junction protein 2)
- GRM3 (glutamate metabotropic receptor 3)
- PCP4 (Purkinje cell protein 4)
- POU6F2 (POU class 6 homeobox 2)
- SLC5A7 (solute carrier family 5 member 7)
- STX1A (syntaxin 1A)
- SEMA3D (semaphorin 3D)
- PROX1 (prospero homeobox 1)
- GJD2 (gap junction protein delta 2)
- THY1 (Thy-1 cell surface antigen)
- GAD1 (glutamate decarboxylase 1)
- PVALB (parvalbumin)

Cell type: Starburst amacrine cells, Eye
